# sphingolipid metabolic process

Organism: Bos taurus
Source: Gene Ontology annotations
Aspect: biological process
Evidence codes: IBA biological aspect of ancestor; IEA electronic annotation; ISS sequence or structural similarity

The chemical reactions and pathways involving sphingolipids, any of a class of lipids containing the long-chain amine diol sphingosine or a closely related base (a sphingoid).

Genes annotated directly (4):
- TECRL (trans-2,3-enoyl-CoA reductase like): involved in, IBA
- TECR (trans-2,3-enoyl-CoA reductase): involved in, ISS; IBA; IEA
- SPTLC1 (serine palmitoyltransferase long chain base subunit 1): involved in, ISS; IEA
- GAL3ST1 (galactose-3-O-sulfotransferase 1): involved in, ISS; IEA

Genes annotated directly: involved in, IEA (19):
- KDSR (3-ketodihydrosphingosine reductase)
- CERS2 (ceramide synthase 2)
- CERS4 (ceramide synthase 4)
- SPTSSA (serine palmitoyltransferase small subunit A)
- PSAP (prosaposin)
- ACER1 (alkaline ceramidase 1)
- GBA1 (glucosylceramidase beta 1)
- ALOX12B (arachidonate 12-lipoxygenase, 12R type)
- SPTSSB (serine palmitoyltransferase small subunit B)
- ALOXE3 (arachidonate lipoxygenase 3)
- SMPD2 (sphingomyelin phosphodiesterase 2)
- CERS6 (ceramide synthase 6)
- FADS3 (fatty acid desaturase 3)
- SMPD3 (sphingomyelin phosphodiesterase 3)
- ACER2 (alkaline ceramidase 2)
- ASAH1 (N-acylsphingosine amidohydrolase 1)
- CERS5 (ceramide synthase 5)
- SFTPB (surfactant protein B)
- ST8SIA1 (ST8 alpha-N-acetyl-neuraminide alpha-2,8-sialyltransferase 1)

Further genes annotated to more specific terms (75):
- ABCA12 (ATP binding cassette subfamily A member 12)
- ACER3 (alkaline ceramidase 3)
- ASAH2 (N-acylsphingosine amidohydrolase 2)
- B3GALT1 (beta-1,3-galactosyltransferase 1)
- B3GNT5 (UDP-GlcNAc:betaGal beta-1,3-N-acetylglucosaminyltransferase 5)
- B4GALT3 (beta-1,4-galactosyltransferase 3)
- B4GALT4 (beta-1,4-galactosyltransferase 4)
- B4GALT6 (beta-1,4-galactosyltransferase 6)
- CEL (carboxyl ester lipase)
- CERK (ceramide kinase)
- CERS1 (ceramide synthase 1)
- CERS3 (ceramide synthase 3)
- CERT1 (ceramide transporter 1)
- CLN8 (CLN8 transmembrane ER and ERGIC protein)
- CYP4F22 (cytochrome P450 family 4 subfamily F member 22)
- DEGS1 (delta 4-desaturase, sphingolipid 1)
- DEGS2 (delta 4-desaturase, sphingolipid 2)
- E1BBK7
- ELOVL3 (ELOVL fatty acid elongase 3)
- ELOVL5 (ELOVL fatty acid elongase 5)
- ELOVL7 (ELOVL fatty acid elongase 7)
- ENPP2 (ectonucleotide pyrophosphatase/phosphodiesterase 2)
- ENPP7 (ectonucleotide pyrophosphatase/phosphodiesterase 7)
- FA2H (fatty acid 2-hydroxylase)
- FUT4 (fucosyltransferase 4)
- FUT9 (fucosyltransferase 9)
- GALC (galactosylceramidase)
- GBA2 (glucosylceramidase beta 2)
- GBA3 (glucosylceramidase beta 3)
- GLA (galactosidase alpha)
- GLB1 (galactosidase beta 1)
- GM2A (ganglioside GM2 activator)
- HACD1 (3-hydroxyacyl-CoA dehydratase 1)
- HACD2 (3-hydroxyacyl-CoA dehydratase 2)
- HACD3 (3-hydroxyacyl-CoA dehydratase 3)
- HACD4 (3-hydroxyacyl-CoA dehydratase 4)
- HEXA (hexosaminidase subunit alpha)
- HEXB (hexosaminidase subunit beta)
- MECR (mitochondrial trans-2-enoyl-CoA reductase)
- NEU1 (neuraminidase 1)
- NEU2 (neuraminidase 2)
- NEU3 (neuraminidase 3)
- NEU4 (neuraminidase 4)
- ORMDL1 (ORMDL sphingolipid biosynthesis regulator 1)
- ORMDL2 (ORMDL sphingolipid biosynthesis regulator 2)
- ORMDL3 (ORMDL sphingolipid biosynthesis regulator 3)
- OSBP (oxysterol binding protein)
- PLA2G15 (phospholipase A2 group XV)
- PLEKHA8 (pleckstrin homology domain containing A8)
- PLPP1 (phospholipid phosphatase 1)
- PLPP2 (phospholipid phosphatase 2)
- PLPP3 (phospholipid phosphatase 3)
- PNPLA1 (patatin like phospholipase domain containing 1)
- SAMD8 (sterile alpha motif domain containing 8)
- SGMS1 (sphingomyelin synthase 1)
- SGMS2 (sphingomyelin synthase 2)
- SGPL1 (sphingosine-1-phosphate lyase 1)
- SGPP2 (sphingosine-1-phosphate phosphatase 2)
- SMPD1 (sphingomyelin phosphodiesterase 1)
- SMPD4 (sphingomyelin phosphodiesterase 4)
- SMPD5 (sphingomyelin phosphodiesterase 5)
- SMPDL3A (sphingomyelin phosphodiesterase acid like 3A)
- SMPDL3B (sphingomyelin phosphodiesterase acid like 3B)
- SPHK2 (sphingosine kinase 2)
- ST3GAL1 (ST3 beta-galactoside alpha-2,3-sialyltransferase 1)
- ST3GAL2 (ST3 beta-galactoside alpha-2,3-sialyltransferase 2)
- ST6GALNAC3 (ST6 N-acetylgalactosaminide alpha-2,6-sialyltransferase 3)
- ST6GALNAC4 (ST6 N-acetylgalactosaminide alpha-2,6-sialyltransferase 4)
- ST6GALNAC5 (ST6 N-acetylgalactosaminide alpha-2,6-sialyltransferase 5)
- ST6GALNAC6 (ST6 N-acetylgalactosaminide alpha-2,6-sialyltransferase 6)
- ST8SIA2 (ST8 alpha-N-acetyl-neuraminide alpha-2,8-sialyltransferase 2)
- ST8SIA3 (ST8 alpha-N-acetyl-neuraminide alpha-2,8-sialyltransferase 3)
- ST8SIA4 (ST8 alpha-N-acetyl-neuraminide alpha-2,8-sialyltransferase 4)
- ST8SIA6 (ST8 alpha-N-acetyl-neuraminide alpha-2,8-sialyltransferase 6)
- VPS54 (VPS54 subunit of GARP complex)

Identifier: GO:0006665
Synonyms: sphingolipid metabolism
Parent terms: is a lipid metabolic process
Child terms with annotated genes: sphinganine-1-phosphate metabolic process (1); ceramide metabolic process (69); sphingomyelin metabolic process (18); glycosphingolipid metabolic process (35); sphingolipid biosynthetic process (57); sphingolipid catabolic process (29); sphingoid metabolic process (15)
